Cell type: Monocytes, Bone
Species: Mus musculus
Database: singleCellBase
Subtypes: Classical monocytes; Alternatively activated monocytes
Papers: Regulation of heterotopic ossification by monocytes in a Mouse model of aberrant wound healing
Tissue: Bone

Markers, PMID 32024825 (2):
Itgam, Ly6Chi

Markers, PMID 32024825 (2):
- Itgam (integrin alpha M)
- Ly6Chi

Markers, PMID 32024825 (2):
- Itgam (integrin alpha M)
- Ly6Clo

Markers, PMID 32024825 (3):
Itgam Ly6Clo Ly6G_

Markers, PMID 32024825 (1):
Itgam

Markers, PMID 32024825 (6):
Mrc1, Tgfb1, Arg1, Siglec1, Csfr1, Tgfbr1

Markers, PMID 32024825 (1):
Itgam

Markers, PMID 32024825 (6):
- Arg1 (arginase, liver)
- Csfr1
- Mrc1 (mannose receptor, C type 1)
- Siglec1 (sialic acid binding Ig-like lectin 1, sialoadhesin)
- Tgfb1 (transforming growth factor, beta 1)
- Tgfbr1 (transforming growth factor, beta receptor I)
